Gene set: logarithmic phase culture
Species: Homo sapiens
Database: Harmonizome dataset TISSUES Text-mining Tissue Protein Expression Evidence Scores
Description: A cell culture at the steepest slope of the growth curve of a culture-- at the phase of vigorous growth during which cell number doubles every 20-30 minutes. (BRENDA Tissue and Enzyme Source Ontology, BTO_0001903)
Set type: tissue
Association: protein-tissue associations from automated text-mining of biomedical literature
Measurement: association by text-mining

Genes (59):
RPL10, DCAF7, AJAP1, EXOC3, NNT, CENPS, HRC, LYZ, CLEC3A, NT5C1A, CLEC2B, CLEC10A, EEF1A1, PTPRB, RAD52, MPG, CDC6, ADD1, CACNA1B, HSPB1, PGD, HGS, NR5A2, VCP, DDX19B,
AHCY, CPB2, PCK2, CPE, SARS1, PCK1, ASPSCR1, FBXO17, NME1-NME2, HAS1, EEF2, CPB1, BMP6, FRY, ENO1, G6PD, NME2, CDK6, ALPG, ALPL, RAD51, ALPP, SRF, ALB, HDC,
GSTM2, GLI1, CDK5, GSTA3, GSTA4, GSTA2, GSTA1, MMP7, CSN1S1
